Organism: Mus musculus
Source: Rat Genome Database disease ontology annotations
Evidence codes: IAGP association of genotype and phenotype; ISO sequence orthology

Genes annotated directly (2):
- Ldb1 (LIM domain binding 1): IAGP from MouseDO
- Lmx1b (LIM homeobox transcription factor 1 beta): IAGP from MouseDO; ISO from OMIM; ISO from ClinVar PMID:10571942; 3 more

Disease: nail-patella syndrome
A syndrome characterized by nail dysplasia and absent or hypoplastic patellae that has material basis in heterozygous mutation in the LMX1B gene on chromosome 9q33.3.
Identifier: DOID:9467
Synonyms: Fong disease; hereditary onychoostedysplasia; Hereditary Onycho-Osteodysplasia; Hereditary Osteo-Onychodysplasia; iliac horn syndrome; NPS
Parent terms: is a autosomal dominant disease; is a syndrome; is a arthropathy; is a nail disease; is a Multiple Abnormalities
Child terms with annotated genes: Salcedo Syndrome (1)
